Gene class: Unfavorable prognostic genes in Kidney Chromophobe (TCGA) (part 2 of 2)
Species: Homo sapiens
Database: Human Protein Atlas

Genes, continued:
- MRPL47: (potential, p 1.08e-6)
- MRPL49: (potential, p 9.27e-6)
- MRPS14: (potential, p 1.18e-4)
- MRPS17 (mitochondrial ribosomal protein S17): (potential, p 4.60e-4)
- MRPS24: (potential, p 9.90e-9)
- MRPS28 (mitochondrial ribosomal protein S28): (potential, p 8.54e-4)
- MRPS35 (mitochondrial ribosomal protein S35): (potential, p 3.01e-4)
- MSH2: (potential, p 4.89e-4)
- MSH3: (potential, p 5.21e-5)
- MSH6: (potential, p 5.35e-4)
- MTDH: (potential, p 1.83e-4)
- MTERF1: (potential, p 8.80e-4)
- MTFMT: (potential, p 9.64e-5)
- MTHFD2: (potential, p 9.55e-4)
- MTMR4: (potential, p 2.28e-4)
- MTNAP1: (potential, p 1.33e-4)
- MTPN: (potential, p 1.69e-4)
- MTUS1 (microtubule associated scaffold protein 1): (potential, p 4.89e-4)
- MYBL2: (potential, p 3.85e-6)
- MYCBP: (potential, p 8.10e-4)
- MYEF2: (potential, p 5.22e-5)
- NAA15: (potential, p 2.50e-4)
- NAA30: (potential, p 5.35e-4)
- NABP2: (potential, p 5.28e-5)
- NADSYN1: (potential, p 7.49e-5)
- NARS2: (potential, p 2.76e-4)
- NAV1: (potential, p 7.71e-4)
- NAXE (NAD(P)HX epimerase): (potential, p 2.37e-4)
- NBDY: (potential, p 8.65e-4)
- NCAPD2: (potential, p 2.52e-4)
- NCAPG (non-SMC condensin I complex subunit G): (potential, p 6.23e-4)
- NCAPG2: (potential, p 4.65e-7)
- NCAPH: (potential, p 2.27e-5)
- NCBP2: (potential, p 8.44e-4)
- NCEH1: (potential, p 7.05e-4)
- NCK1: (potential, p 2.45e-6)
- NCOA2: (potential, p 1.84e-4)
- NDE1 (nudE neurodevelopment protein 1): (potential, p 5.49e-7)
- NDRG3: (potential, p 4.56e-4)
- NDUFA1 (NADH:ubiquinone oxidoreductase subunit A1): (potential, p 3.79e-4)
- NDUFA12: (potential, p 5.56e-4)
- NDUFAF3: (potential, p 3.92e-4)
- NDUFAF6: (potential, p 5.60e-5)
- NDUFB3: (potential, p 2.35e-4)
- NDUFS6: (potential, p 1.08e-4)
- NECAP1: (potential, p 9.72e-5)
- NEDD1: (potential, p 9.11e-4)
- NEDD8: (potential, p 3.91e-4)
- NEK2: (potential, p 1.83e-4)
- NIBAN1: (potential, p 4.41e-6)
- NKIRAS1: (potential, p 2.82e-6)
- NMNAT3: (potential, p 8.58e-4)
- NMT1: (potential, p 5.41e-4)
- NNT (nicotinamide nucleotide transhydrogenase): (potential, p 1.57e-4)
- NOL10: (potential, p 9.74e-4)
- NOL7: (potential, p 2.09e-4)
- NOMO1: (potential, p 9.94e-4)
- NONO: (potential, p 1.15e-4)
- NOP16: (potential, p 9.23e-5)
- NPEPPS: (potential, p 2.99e-6)
- NQO2: (potential, p 9.41e-4)
- NR2C1: (potential, p 2.36e-4)
- NR3C1: (potential, p 1.01e-5)
- NRAS: (potential, p 1.11e-6)
- NRDC: (potential, p 3.35e-4)
- NSD3: (potential, p 6.58e-4)
- NSF: (potential, p 9.71e-4)
- NT5C3B: (potential, p 7.71e-5)
- NT5DC3: (potential, p 2.43e-4)
- NTAN1: (potential, p 1.13e-4)
- NUB1: (potential, p 6.44e-4)
- NUBPL: (potential, p 6.61e-7)
- NUDC: (potential, p 8.16e-4)
- NUDCD1: (potential, p 3.48e-6)
- NUDCD2: (potential, p 5.97e-5)
- NUFIP1: (potential, p 7.62e-5)
- NUP155 (nucleoporin 155): (potential, p 3.61e-4)
- NUP35: (potential, p 5.70e-5)
- NUSAP1: (potential, p 2.21e-4)
- NXPE3: (potential, p 2.50e-4)
- NXT2: (potential, p 5.26e-4)
- OAZ3: (potential, p 3.30e-4)
- ODC1: (potential, p 7.62e-4)
- OGG1: (potential, p 1.16e-4)
- OIP5: (potential, p 5.40e-4)
- OPHN1: (potential, p 1.19e-4)
- ORC2: (potential, p 9.68e-4)
- OTUD6B: (potential, p 8.35e-4)
- OTULIN: (potential, p 5.82e-4)
- OXA1L: (potential, p 3.86e-4)
- OXSR1: (potential, p 2.35e-4)
- P4HA1: (potential, p 1.45e-7)
- P4HA2: (potential, p 2.05e-4)
- PABIR3: (potential, p 6.41e-4)
- PABPC1: (potential, p 3.61e-4)
- PAIP1: (potential, p 1.80e-6)
- PAK1IP1: (potential, p 2.32e-4)
- PAK2: (potential, p 1.15e-4)
- PARK7: (potential, p 2.25e-5)
- PARP2: (potential, p 5.68e-4)
- PARVA: (potential, p 4.47e-4)
- PATL1: (potential, p 6.39e-4)
- PBK: (potential, p 1.21e-6)
- PCBP4: (potential, p 2.19e-4)
- PCCB: (potential, p 2.60e-4)
- PCLAF (PCNA clamp associated factor): (potential, p 3.42e-4)
- PCNA: (potential, p 1.50e-4)
- PDAP1: (potential, p 4.71e-5)
- PDCD10: (potential, p 7.96e-5)
- PDCD11: (potential, p 8.93e-4)
- PDCD2: (potential, p 9.09e-4)
- PDE4D: (potential, p 4.19e-4)
- PDE5A: (potential, p 1.76e-4)
- PDIA6: (potential, p 1.79e-4)
- PDK1: (potential, p 1.25e-4)
- PDK3: (potential, p 8.49e-5)
- PDLIM5: (potential, p 3.20e-4)
- PDS5A: (potential, p 6.53e-4)
- PET117 (PET117 cytochrome c oxidase chaperone): (potential, p 2.40e-4)
- PGK1: (potential, p 1.73e-4)
- PGM2: (potential, p 6.53e-4)
- PGS1: (potential, p 9.99e-5)
- PHC3: (potential, p 2.22e-4)
- PHF14: (potential, p 2.99e-4)
- PHF19: (potential, p 5.52e-4)
- PHF20: (potential, p 6.41e-4)
- PHF20L1: (potential, p 6.39e-4)
- PHTF2: (potential, p 8.99e-4)
- PI4K2B: (potential, p 2.26e-5)
- PIGBOS1: (potential, p 2.29e-5)
- PIGN (phosphatidylinositol glycan anchor biosynthesis class N): (potential, p 9.07e-7)
- PIGX: (potential, p 1.83e-5)
- PIMREG: (potential, p 4.30e-6)
- PIN4: (potential, p 4.74e-4)
- PIP4K2A: (potential, p 1.60e-5)
- PKD2L2: (potential, p 1.36e-4)
- PKMYT1: (potential, p 2.63e-4)
- PKN2: (potential, p 2.46e-4)
- PKP2: (potential, p 7.45e-4)
- PLEKHA2: (potential, p 4.98e-5)
- PLK1: (potential, p 4.16e-6)
- PLK4 (polo like kinase 4): (potential, p 1.32e-5)
- PLOD2: (potential, p 1.01e-5)
- PLPPR2: (potential, p 2.92e-6)
- PLRG1: (potential, p 8.45e-4)
- PMS1: (potential, p 4.84e-4)
- POC1A: (potential, p 3.27e-6)
- POLA2: (potential, p 4.19e-4)
- POLD2: (potential, p 5.59e-5)
- POLD3: (potential, p 2.24e-4)
- POLE2: (potential, p 5.04e-4)
- POLR1C: (potential, p 7.94e-4)
- POLR2B: (potential, p 1.19e-4)
- POLR2F: (potential, p 3.96e-8)
- POLR2H: (potential, p 1.20e-4)
- POLR3B: (potential, p 4.71e-4)
- POLR3C: (potential, p 1.99e-4)
- POLR3G: (potential, p 3.62e-7)
- POP1: (potential, p 1.09e-4)
- POP7: (potential, p 1.61e-4)
- PPAN: (potential, p 6.52e-4)
- PPIC: (potential, p 5.43e-4)
- PPIP5K2: (potential, p 9.27e-6)
- PPM1A: (potential, p 6.39e-4)
- PPP1R8 (protein phosphatase 1 regulatory subunit 8): (potential, p 1.70e-4)
- PPP2R2A: (potential, p 3.01e-4)
- PPP2R5C: (potential, p 1.72e-4)
- PRDX4: (potential, p 2.91e-4)
- PRELID1 (PRELI domain containing 1): (potential, p 7.85e-4)
- PRELID2: (potential, p 1.25e-4)
- PRELID3B: (potential, p 7.05e-4)
- PREP (prolyl endopeptidase): (potential, p 9.73e-4)
- PRIM2: (potential, p 1.03e-7)
- PRKAR2A: (potential, p 2.54e-4)
- PRKD3: (potential, p 4.50e-6)
- PRMT9: (potential, p 6.23e-4)
- PRPF40A: (potential, p 4.70e-4)
- PRPS1: (potential, p 3.65e-5)
- PRPSAP1: (potential, p 2.60e-4)
- PRR11: (potential, p 5.78e-5)
- PRRC1: (potential, p 1.32e-4)
- PRTFDC1: (potential, p 1.83e-8)
- PSD3 (pleckstrin and Sec7 domain containing 3): (potential, p 1.28e-5)
- PSEN1: (potential, p 3.47e-4)
- PSMC2: (potential, p 4.79e-4)
- PSMC4: (potential, p 5.25e-4)
- PSMD11: (potential, p 1.17e-4)
- PSMD12: (potential, p 2.80e-5)
- PSME3 (proteasome activator subunit 3): (potential, p 5.41e-6)
- PTCD1: (potential, p 2.79e-4)
- PTDSS1: (potential, p 1.46e-5)
- PTHLH: (potential, p 3.52e-4)
- PTK2: (potential, p 1.25e-5)
- PTP4A2: (potential, p 5.50e-5)
- PTPDC1: (potential, p 9.33e-4)
- PUM1: (potential, p 4.60e-4)
- PURA: (potential, p 5.64e-4)
- PURB: (potential, p 1.45e-4)
- PUS7L: (potential, p 2.31e-4)
- QSER1: (potential, p 1.75e-4)
- QSOX2: (potential, p 3.44e-4)
- RAB27A: (potential, p 2.45e-5)
- RAB30: (potential, p 7.45e-4)
- RAB32 (RAB32, member RAS oncogene family): (potential, p 9.24e-4)
- RAB6A: (potential, p 7.97e-4)
- RABEP1: (potential, p 2.05e-4)
- RABGGTB: (potential, p 1.27e-4)
- RACGAP1: (potential, p 1.30e-5)
- RAD18: (potential, p 3.24e-4)
- RAD21: (potential, p 3.58e-5)
- RAD51: (potential, p 1.27e-5)
- RAD51C: (potential, p 8.40e-4)
- RAD51D: (potential, p 7.89e-4)
- RAD52: (potential, p 1.65e-5)
- RAF1: (potential, p 4.06e-4)
- RANBP9: (potential, p 7.31e-4)
- RARS1: (potential, p 7.87e-4)
- RASEF: (potential, p 1.65e-5)
- RB1CC1: (potential, p 9.96e-5)
- RBBP7: (potential, p 2.75e-5)
- RBL1: (potential, p 1.57e-4)
- RBM12: (potential, p 4.39e-4)
- RBM23: (potential, p 3.72e-4)
- RBM28: (potential, p 8.41e-4)
- RBM39: (potential, p 4.19e-4)
- RBM41: (potential, p 1.66e-4)
- RBM47: (potential, p 7.59e-4)
- RBM48: (potential, p 3.16e-4)
- RBMX2: (potential, p 7.78e-4)
- RBMXL1: (potential, p 2.41e-5)
- RBPJ: (potential, p 3.85e-6)
- RBSN (rabenosyn, RAB effector): (potential, p 2.44e-4)
- REL: (potential, p 2.11e-4)
- RER1: (potential, p 2.15e-4)
- REV3L: (potential, p 5.26e-4)
- RFC1: (potential, p 1.01e-5)
- RFC3: (potential, p 4.55e-5)
- RHOA: (potential, p 2.40e-4)
- RIF1: (potential, p 2.73e-4)
- RIMOC1: (potential, p 1.27e-4)
- RLF: (potential, p 4.53e-5)
- RMDN1: (potential, p 2.14e-4)
- RMI1: (potential, p 2.87e-4)
- RNASEH2C: (potential, p 8.83e-5)
- RNF144A: (potential, p 2.87e-5)
- RNF150: (potential, p 2.11e-4)
- RNF169: (potential, p 5.05e-4)
- RNF2: (potential, p 3.41e-5)
- RNF7 (ring finger protein 7): (potential, p 6.08e-6)
- RPA1: (potential, p 2.24e-5)
- RPF1: (potential, p 5.30e-5)
- RPL30: (potential, p 3.34e-4)
- RPN2: (potential, p 7.02e-6)
- RPS10-NUDT3: (potential, p 3.21e-4)
- RPS6KB1: (potential, p 1.17e-4)
- RPS6KB2: (potential, p 2.87e-4)
- RPUSD3: (potential, p 5.09e-6)
- RRM2: (potential, p 1.93e-4)
- RRP36: (potential, p 6.22e-5)
- RSF1: (potential, p 8.24e-5)
- RTCA: (potential, p 9.06e-6)
- RTF1: (potential, p 6.76e-4)
- RUNX2: (potential, p 3.38e-4)
- SAAL1: (potential, p 8.77e-4)
- SACK1D: (potential, p 5.10e-5)
- SAMD9: (potential, p 2.02e-5)
- SAMM50 (SAMM50 sorting and assembly machinery component): (potential, p 9.07e-4)
- SAR1B (secretion associated Ras related GTPase 1B): (potential, p 3.03e-4)
- SAXO6: (potential, p 3.20e-4)
- SCAF11: (potential, p 1.40e-4)
- SDAD1: (potential, p 1.10e-4)
- SDSL: (potential, p 8.13e-7)
- SEC24A: (potential, p 4.39e-4)
- SEC24B: (potential, p 3.10e-4)
- SEC61G: (potential, p 1.89e-4)
- SEC63: (potential, p 1.15e-4)
- SEH1L: (potential, p 1.45e-4)
- SELENOI: (potential, p 7.64e-4)
- SEM1: (potential, p 7.26e-8)
- SEMA4F: (potential, p 7.15e-5)
- SENP5: (potential, p 2.05e-5)
- SEPTIN11 (septin 11): (potential, p 5.52e-4)
- SERGEF: (potential, p 3.87e-4)
- SERPINB9: (potential, p 3.37e-4)
- SERPINE2: (potential, p 1.75e-4)
- SF3B2: (potential, p 7.30e-5)
- SFXN1 (sideroflexin 1): (potential, p 6.12e-4)
- SFXN4: (potential, p 8.90e-4)
- SGK3: (potential, p 1.46e-4)
- SH2B2: (potential, p 2.25e-4)
- SH2D4A: (potential, p 3.45e-5)
- SH3GLB1: (potential, p 3.47e-4)
- SHMT2: (potential, p 7.20e-6)
- SHROOM1: (potential, p 2.87e-4)
- SIMC1 (SUMO interacting motifs containing 1): (potential, p 7.08e-5)
- SKA2: (potential, p 4.65e-4)
- SKAP2: (potential, p 3.20e-4)
- SKIL (SKI like proto-oncogene): (potential, p 5.80e-5)
- SLAIN2: (potential, p 4.06e-5)
- SLC16A1: (potential, p 5.73e-6)
- SLC19A3: (potential, p 6.59e-4)
- SLC25A10: (potential, p 9.55e-4)
- SLC25A19: (potential, p 3.77e-5)
- SLC25A38: (potential, p 2.52e-4)
- SLC25A40: (potential, p 9.72e-5)
- SLC25A43 (solute carrier family 25 member 43): (potential, p 3.25e-4)
- SLC26A6: (potential, p 4.14e-5)
- SLC2A1: (potential, p 7.39e-4)
- SLC30A5: (potential, p 1.48e-5)
- SLC35A5: (potential, p 9.25e-5)
- SLC35B1: (potential, p 1.52e-4)
- SLC35E4: (potential, p 3.81e-5)
- SLC35F2: (potential, p 2.82e-4)
- SLC39A8: (potential, p 8.60e-4)
- SLC9A6: (potential, p 3.25e-4)
- SMAD2: (potential, p 9.99e-4)
- SMAD5: (potential, p 3.55e-6)
- SMARCAD1: (potential, p 5.35e-5)
- SMCO4: (potential, p 7.32e-4)
- SMG7: (potential, p 5.15e-4)
- SMIM12 (small integral membrane protein 12): (potential, p 7.91e-4)
- SMIM15: (potential, p 9.54e-4)
- SMNDC1: (potential, p 7.85e-4)
- SNAP29 (synaptosome associated protein 29): (potential, p 1.78e-5)
- SND1: (potential, p 6.79e-4)
- SNRNP200: (potential, p 8.40e-7)
- SNRNP48 (small nuclear ribonucleoprotein U11/U12 subunit 48): (potential, p 3.72e-4)
- SNW1: (potential, p 4.49e-4)
- SNX3: (potential, p 3.78e-4)
- SNX5: (potential, p 1.11e-4)
- SOCS4: (potential, p 7.45e-4)
- SP140L: (potential, p 7.88e-5)
- SPAG5: (potential, p 3.19e-5)
- SPC24 (SPC24 component of NDC80 kinetochore complex): (potential, p 3.86e-4)
- SPIDR: (potential, p 4.56e-7)
- SPINK9: (potential, p 1.20e-4)
- SPIRE1 (spire type actin nucleation factor 1): (potential, p 3.47e-4)
- SPOP: (potential, p 8.51e-4)
- SPRING1: (potential, p 1.93e-4)
- SREK1: (potential, p 4.61e-4)
- SRFBP1: (potential, p 5.26e-4)
- SRP19: (potential, p 5.26e-4)
- SRP68 (signal recognition particle 68): (potential, p 1.34e-4)
- SRPK1: (potential, p 1.58e-4)
- SRPK2: (potential, p 3.02e-5)
- SRRT: (potential, p 6.43e-5)
- SRSF1: (potential, p 7.36e-4)
- SS18L2: (potential, p 1.12e-5)
- SSBP1: (potential, p 2.47e-4)
- SSH2: (potential, p 6.68e-5)
- SSR1: (potential, p 5.12e-4)
- SSR3 (signal sequence receptor subunit 3): (potential, p 4.25e-4)
- STAC: (potential, p 6.54e-4)
- STAU1: (potential, p 1.16e-4)
- STAU2: (potential, p 5.50e-6)
- STIP1: (potential, p 2.43e-4)
- STK32A: (potential, p 6.39e-4)
- STK38: (potential, p 1.68e-4)
- STK4: (potential, p 3.27e-4)
- STMN1: (potential, p 3.53e-5)
- STOM: (potential, p 3.59e-4)
- STX12 (syntaxin 12): (potential, p 4.26e-4)
- STXBP5L: (potential, p 5.03e-5)
- SUDS3: (potential, p 2.34e-4)
- SUPT4H1: (potential, p 5.79e-5)
- SUV39H2: (potential, p 4.67e-4)
- SUZ12: (potential, p 1.28e-4)
- SYF2: (potential, p 6.11e-4)
- SYNJ2BP: (potential, p 9.51e-4)
- SZT2: (potential, p 9.74e-4)
- TACC3: (potential, p 8.99e-4)
- TADA1: (potential, p 4.54e-7)
- TADA3 (transcriptional adaptor 3): (potential, p 3.44e-4)
- TAF1: (potential, p 2.58e-4)
- TAF2: (potential, p 3.94e-5)
- TAF9: (potential, p 2.06e-4)
- TAOK1: (potential, p 6.23e-4)
- TAOK3 (TAO kinase 3): (potential, p 9.16e-4)
- TARDBP (TAR DNA binding protein): (potential, p 4.57e-5)
- TARS1: (potential, p 4.79e-4)
- TATDN2: (potential, p 4.77e-4)
- TAX1BP1: (potential, p 7.92e-5)
- TBC1D23: (potential, p 5.12e-4)
- TBCA: (potential, p 2.79e-5)
- TBCD: (potential, p 9.89e-4)
- TCAIM: (potential, p 2.56e-4)
- TCEANC2: (potential, p 9.39e-5)
- TCFL5: (potential, p 2.65e-4)
- TCP1: (potential, p 8.60e-6)
- TECPR1: (potential, p 1.92e-4)
- TEDC2: (potential, p 1.90e-5)
- TEN1: (potential, p 8.73e-4)
- TERB1 (telomere repeat binding bouquet formation protein 1): (potential, p 3.49e-4)
- TFRC: (potential, p 5.77e-4)
- THAP6: (potential, p 2.50e-4)
- THEM4: (potential, p 6.34e-4)
- TIMELESS: (potential, p 5.63e-5)
- TIMM10: (potential, p 3.36e-4)
- TIMM44: (potential, p 1.35e-4)
- TJAP1: (potential, p 7.91e-4)
- TK1: (potential, p 1.83e-4)
- TLCD4: (potential, p 3.20e-4)
- TMA16: (potential, p 5.66e-4)
- TMA7: (potential, p 4.51e-4)
- TMCO4: (potential, p 3.15e-4)
- TMED8: (potential, p 5.74e-4)
- TMEM135 (transmembrane protein 135): (potential, p 4.58e-4)
- TMEM145 (transmembrane protein 145): (potential, p 6.63e-5)
- TMEM161A: (potential, p 2.03e-4)
- TMEM161B (transmembrane protein 161B): (potential, p 4.85e-4)
- TMEM212: (potential, p 9.54e-4)
- TMEM35A: (potential, p 3.89e-5)
- TMEM41B: (potential, p 8.10e-4)
- TMEM64: (potential, p 8.16e-5)
- TMEM67: (potential, p 5.32e-4)
- TMEM9: (potential, p 1.09e-5)
- TMEM97: (potential, p 3.69e-4)
- TMPO: (potential, p 4.12e-5)
- TMSB15A: (potential, p 3.02e-5)
- TMX1: (potential, p 3.73e-5)
- TOMM5: (potential, p 6.27e-4)
- TOMM70: (potential, p 9.80e-5)
- TOP1MT: (potential, p 8.10e-4)
- TOP2A: (potential, p 2.50e-6)
- TOPBP1: (potential, p 5.26e-4)
- TPM1: (potential, p 3.40e-5)
- TPP2: (potential, p 8.24e-7)
- TPX2: (potential, p 1.64e-5)
- TRAK1: (potential, p 4.57e-4)
- TRIM38: (potential, p 8.84e-5)
- TRIM44: (potential, p 3.44e-5)
- TRIM5: (potential, p 1.17e-5)
- TRIP11: (potential, p 3.91e-4)
- TRIP13: (potential, p 1.65e-4)
- TRIP4: (potential, p 8.16e-4)
- TRMT1L: (potential, p 8.97e-4)
- TROAP: (potential, p 1.36e-7)
- TSLIG2: (potential, p 9.23e-4)
- TSLIG3A: (potential, p 8.73e-7)
- TSNAX: (potential, p 2.77e-4)
- TSPAN17: (potential, p 3.23e-5)
- TSR1: (potential, p 5.95e-4)
- TTBK2 (tau tubulin kinase 2): (potential, p 2.33e-4)
- TTC9C: (potential, p 5.75e-6)
- TTK: (potential, p 4.12e-5)
- TTLL4: (potential, p 2.53e-5)
- TUBB: (potential, p 1.25e-4)
- TUBGCP4: (potential, p 1.27e-4)
- TXNDC17: (potential, p 3.06e-4)
- TXNDC9: (potential, p 7.45e-4)
- UBB: (potential, p 4.46e-4)
- UBE2C: (potential, p 5.60e-6)
- UBE2E1: (potential, p 1.28e-4)
- UBE2V2: (potential, p 3.74e-7)
- UBE2Z: (potential, p 2.76e-4)
- UBE3A: (potential, p 6.88e-4)
- UBE4B: (potential, p 7.46e-5)
- UBR5: (potential, p 9.72e-4)
- UBXN7: (potential, p 3.42e-4)
- UEVLD: (potential, p 4.00e-4)
- UFD1: (potential, p 2.39e-5)
- UIMC1: (potential, p 5.37e-5)
- ULK4: (potential, p 2.90e-4)
- UNC5B: (potential, p 8.08e-4)
- UPF2: (potential, p 1.85e-4)
- UQCC3: (potential, p 8.26e-5)
- UQCC6 (ubiquinol-cytochrome c reductase complex assembly factor 6): (potential, p 2.37e-5)
- UQCR11: (potential, p 5.67e-4)
- UQCRQ: (potential, p 8.72e-5)
- URGCP-MRPS24: (potential, p 4.07e-4)
- URI1: (potential, p 9.11e-4)
- USP1: (potential, p 2.42e-6)
- USP15: (potential, p 1.41e-5)
- USP19: (potential, p 7.84e-4)
- USP3: (potential, p 7.70e-4)
- USP32: (potential, p 1.27e-4)
- USP33: (potential, p 1.54e-6)
- USP37: (potential, p 3.09e-4)
- USP4: (potential, p 1.40e-4)
- USP40: (potential, p 1.67e-4)
- USP8: (potential, p 2.25e-5)
- USP9X (ubiquitin specific peptidase 9 X-linked): (potential, p 5.35e-4)
- UTP15: (potential, p 5.58e-5)
- UTP18: (potential, p 2.37e-4)
- UTP23: (potential, p 1.97e-5)
- UVRAG: (potential, p 3.55e-5)
- VAMP3: (potential, p 2.46e-5)
- VAMP4: (potential, p 2.69e-4)
- VAMP7: (potential, p 4.58e-4)
- VCPIP1: (potential, p 8.51e-4)
- VDAC3: (potential, p 4.71e-4)
- VEZF1: (potential, p 7.77e-4)
- VIPAS39: (potential, p 2.77e-4)
- VIRMA: (potential, p 6.74e-5)
- VKORC1L1: (potential, p 2.81e-7)
- VMP1: (potential, p 8.08e-7)
- VPS13B: (potential, p 1.33e-4)
- VPS33A: (potential, p 1.74e-6)
- VPS37A (VPS37A subunit of ESCRT-I): (potential, p 5.58e-4)
- VPS8: (potential, p 4.74e-7)
- VRK2: (potential, p 6.04e-4)
- VTI1B (vesicle transport through interaction with t-SNAREs 1B): (potential, p 1.88e-4)
- WARS2: (potential, p 3.77e-4)
- WASHC5: (potential, p 6.14e-5)
- WASL: (potential, p 5.69e-4)
- WDHD1: (potential, p 2.79e-4)
- WDR17: (potential, p 8.96e-4)
- WDR3: (potential, p 2.99e-4)
- WDR6: (potential, p 3.47e-4)
- WDR62: (potential, p 2.99e-5)
- WDR76: (potential, p 9.57e-4)
- WIPF2: (potential, p 9.34e-4)
- WNK3: (potential, p 8.80e-4)
- WRAP53: (potential, p 4.43e-4)
- XNDC1N: (potential, p 6.13e-4)
- XPOT: (potential, p 5.69e-7)
- XRCC4 (X-ray repair cross complementing 4): (potential, p 6.14e-4)
- XRCC6: (potential, p 1.87e-4)
- YES1: (potential, p 2.71e-5)
- YIPF5: (potential, p 8.04e-4)
- YWHAQ: (potential, p 8.30e-5)
- ZBTB35: (potential, p 1.35e-4)
- ZC3H10: (potential, p 1.91e-4)
- ZC3H11A: (potential, p 7.31e-4)
- ZC3H14: (potential, p 3.86e-5)
- ZC3H15: (potential, p 4.84e-4)
- ZCCHC10: (potential, p 8.20e-5)
- ZCCHC7: (potential, p 4.32e-4)
- ZCRB1: (potential, p 8.24e-6)
- ZFAT: (potential, p 4.30e-4)
- ZFC3H1: (potential, p 2.75e-6)
- ZFP91: (potential, p 4.13e-5)
- ZFR: (potential, p 3.66e-4)
- ZKSCAN5 (zinc finger with KRAB and SCAN domains 5): (potential, p 1.89e-4)
- ZMYM2: (potential, p 2.11e-4)
- ZNF106: (potential, p 3.15e-4)
- ZNF117: (potential, p 4.86e-5)
- ZNF138: (potential, p 8.18e-5)
- ZNF143: (potential, p 4.58e-5)
- ZNF20: (potential, p 3.81e-4)
- ZNF207 (zinc finger protein 207): (potential, p 9.16e-5)
- ZNF24: (potential, p 6.83e-4)
- ZNF277: (potential, p 1.56e-4)
- ZNF322: (potential, p 8.77e-5)
- ZNF354A: (potential, p 2.98e-4)
- ZNF396: (potential, p 6.42e-4)
- ZNF41: (potential, p 1.40e-4)
- ZNF415: (potential, p 5.60e-4)
- ZNF43: (potential, p 4.14e-4)
- ZNF431: (potential, p 7.45e-4)
- ZNF433: (potential, p 8.38e-4)
- ZNF530 (zinc finger protein 530): (potential, p 2.77e-6)
- ZNF561: (potential, p 9.42e-4)
- ZNF562: (potential, p 6.24e-5)
- ZNF589: (potential, p 1.19e-4)
- ZNF621: (potential, p 1.79e-4)
- ZNF66: (potential, p 4.23e-4)
- ZNF682: (potential, p 5.12e-4)
- ZNF700: (potential, p 7.45e-4)
- ZNF701: (potential, p 1.76e-4)
- ZNF709: (potential, p 7.66e-5)
- ZNF737: (potential, p 5.12e-4)
- ZNF761: (potential, p 7.69e-4)
- ZNF774: (potential, p 2.11e-5)
- ZNF799: (potential, p 6.60e-5)
- ZNF800: (potential, p 4.90e-4)
- ZNF830: (potential, p 8.21e-4)
- ZNF846: (potential, p 4.77e-4)
- ZNF93: (potential, p 1.27e-5)
- ZNHIT6: (potential, p 9.49e-5)
- ZNRD2: (potential, p 6.38e-5)
- ZPR1: (potential, p 3.03e-4)
- ZRANB2 (zinc finger RANBP2-type containing 2): (potential, p 3.51e-5)
- ZRSR2: (potential, p 7.47e-4)
- ZSCAN2: (potential, p 4.47e-4)
